Organism: Aspergillus nidulans FGSC A4
Source: Gene Ontology annotations
Aspect: biological process
Evidence codes: IBA biological aspect of ancestor; IEA electronic annotation

Genes annotated directly (3):
- ANIA_04401 (asparagine synthetase B): involved in, IBA; IEA
- ANIA_08754 (asparagine synthetase B family protein): involved in, IBA; IEA
- ANIA_09317 (uncharacterized protein): involved in, IBA

GO term: L-asparagine biosynthetic process
The chemical reactions and pathways resulting in the formation of asparagine, (2S)-2-amino-3-carbamoylpropanoic acid.
Identifier: GO:0070981
Synonyms: L-asparagine anabolism; L-asparagine biosynthesis; L-asparagine formation; L-asparagine synthesis
Parent terms: is a aspartate family amino acid biosynthetic process
